# negative regulation of gene expression via chromosomal CpG island methylation

Organism: Danio rerio
Source: ZFIN single-gene phenotypes, by affected structure or process
Aspect: biological process

An epigenetic gene regulation mechanism that negatively regulates gene expression by methylation of cytosine residues in chromosomal CpG islands. CpG islands are genomic regions that contain a high frequency of the CG dinucleotide associated with the transcription start site of genes.

Genes whose perturbation gives this phenotype (1):
- rnf4 (ring finger protein 4): (increased occurrence) rj30Tg + MO1-rnf4 ZDB-PUB-180418-6

Identifier: GO:0044027
Synonyms: DNA hypermethylation of CpG island; epigenetic regulation of gene expression via CpG island hypermethylation; hypermethylation of CpG island; negative regulation of gene expression via chromosomal CpG dinucleotide methylation; negative regulation of gene expression via chromosomal DNA cytosine methylation; negative regulation of gene expression via CpG island hypermethylation
Parent terms: is a negative regulation of gene expression, epigenetic
